# manganese ion export across plasma membrane

Organism: Bos taurus
Source: Gene Ontology annotations
Aspect: biological process
Evidence codes: IEA electronic annotation

The directed movement of manganese ions from inside of a cell, across the plasma membrane and into the extracellular region.

Genes annotated directly (1):
- SLC30A10 (solute carrier family 30 member 10): involved in, IEA

Identifier: GO:0140048
Synonyms: manganese ion export from cell
Parent terms: is a manganese ion transmembrane transport; is a export across plasma membrane
